microRNA set: GO0045750 positive regulation of s phase of mitotic cell cycle
Species: Mus musculus
Database: miEAA, miRWalk GO mature

microRNAs (4):
mmu-miR-124-3p, mmu-miR-181a-5p, mmu-miR-324-3p, mmu-miR-541-5p
